stroke
Caenorhabditis elegans, Alliance of Genome Resources disease annotations

A cerebrovascular disease that is characterized by disruption of blood flow to the brain resulting in damage to brain cells due to a lack of oxygen.

Identifier: DOID:0051061
Synonyms: Acute Cerebrovascular Accident; acute cerebrovascular accidents; Acute Stroke; Acute Strokes; Apoplexy; Brain Vascular Accident
Parent terms: is a cerebrovascular disease
Child terms with annotated genes: ischemic stroke (2); brain infarction (227)
Evidence codes: IEA electronic annotation

Associated genes (88):
- ace-1 (Acetylcholinesterase 1): marker via orthology, IEA based on BCHE (Hsa); IEA based on ACHE (Hsa)
- ace-2 (Carboxylic ester hydrolase): marker via orthology, IEA based on BCHE (Hsa)
- ace-3 (Carboxylic ester hydrolase): marker via orthology, IEA based on ACHE (Hsa)
- ace-4 (Carboxylic ester hydrolase): marker via orthology, IEA based on ACHE (Hsa)
- acn-1 (Inactive angiotensin-converting enzyme-related protein): implicated via orthology, IEA based on ACE (Hsa), Ace (Rno)
- adt-1 (A disintegrin and metalloproteinase with thrombospondin motifs adt-1;Peptidase M12B domain-containing protein): implicated via orthology, IEA based on ADAMTS2 (Hsa)
- aldo-1 (Fructose-bisphosphate aldolase 1): marker via orthology, IEA based on ALDOC (Hsa)
- aldo-2 (Fructose-bisphosphate aldolase 2): marker via orthology, IEA based on ALDOC (Hsa)
- C27A7.3 (Ectonucleotide pyrophosphatase/phosphodiesterase C27A7.1;Ectonucleotide pyrophosphatase/phosphodiesterase C27A7.3): implicated via orthology, IEA based on ENPP1 (Hsa)
- C36E8.4 (SH3 domain-containing protein): marker via orthology, IEA based on Nostrin (Rno)
- C48E7.6 (Chondroitin sulfate proteoglycan 4): marker via orthology, IEA based on Cspg4 (Rno)
- ced-3 (Cell death protein 3 subunit p17): marker via orthology, IEA based on Casp2 (Rno), Casp3 (Rno)
- cest-2.3 (Carboxylesterase type B domain-containing protein): marker via orthology, IEA based on ACHE (Hsa)
- cri-2 (Putative metalloproteinase inhibitor tag-225): marker via orthology, IEA based on Timp1 (Rno)
- daf-2 (Insulin-like receptor subunit beta;Protein kinase domain-containing protein;receptor protein-tyrosine kinase): implicated via orthology, IEA based on IGF1R (Hsa)
- dbl-1 (Protein dbl-1): implicated via orthology, IEA based on Bmp4 (Rno)
- del-1 (Amiloride-sensitive sodium channel subunit alpha;Degenerin del-1): implicated via orthology, IEA based on SCNN1A (Hsa)
- del-4 (Amiloride-sensitive sodium channel): implicated via orthology, IEA based on SCNN1A (Hsa)
- emb-9 (Collagen alpha-1(IV) chain): implicated via orthology, IEA based on COL4A1 (Hsa)
- enpp-1 (Ectonucleotide pyrophosphatase/phosphodiesterase C27A7.1;NUC domain-containing protein): implicated via orthology, IEA based on ENPP1 (Hsa)
- ensh-1 (Fibrinogen C-terminal domain-containing protein): marker via orthology, IEA based on Angpt1 (Rno), Angpt2 (Rno) | implicated via orthology, IEA based on FGG (Hsa)
- gldi-2 (EGF-like domain-containing protein): implicated via orthology, IEA based on LDLR (Hsa)
- gpx-3 (Glutathione peroxidase 3): marker via orthology, IEA based on GPX3 (Hsa)
- gpx-4 (Glutathione peroxidase): marker via orthology, IEA based on GPX3 (Hsa)
- gpx-5 (Glutathione peroxidase): marker via orthology, IEA based on GPX3 (Hsa)
- gst-10 (Glutathione S-transferase P 10;glutathione transferase): implicated via orthology, IEA based on GSTM1 (Hsa)
- gst-23 (Glutathione S-transferase): implicated via orthology, IEA based on GSTM1 (Hsa)
- hda-1 (Histone deacetylase 1): marker via orthology, IEA based on HDAC2 (Hsa), Hdac1 (Rno), Hdac2 (Rno)
- hda-3 (Histone deacetylase): marker via orthology, IEA based on HDAC2 (Hsa), Hdac1 (Rno), Hdac2 (Rno)
- hda-4 (Histone deacetylase 4): marker via orthology, IEA based on Hdac4 (Rno)
- hlh-14 (Helix-loop-helix protein 14): implicated via orthology, IEA based on Ascl1 (Rno)
- hlh-3 (Helix-loop-helix protein 3): implicated via orthology, IEA based on Ascl1 (Rno)
- hmgr-1 (3-hydroxy-3-methylglutaryl coenzyme A reductase): implicated via orthology, IEA based on HMGCR (Hsa), Hmgcr (Rno)
- hmp-2 (Armadillo/beta-catenin-like repeat protein;Beta-catenin-like protein hmp-2): marker via orthology, IEA based on CTNNB1 (Hsa)
- hsp-1 (Heat shock protein hsp-1): implicated via orthology, IEA based on HSPA1B (Hsa)
- jnk-1 (Stress-activated protein kinase jnk-1): implicated via orthology, IEA based on Mapk8 (Rno)
- K03B8.6 (uncharacterized protein): implicated via orthology, IEA based on MMP9 (Hsa) | marker via orthology, IEA based on Mmp9 (Rno)
- klo-1 (Glycoside hydrolase family 1 protein): implicated via orthology, IEA based on KL (Hsa)
- klo-2 (Glycoside hydrolase family 1 protein): implicated via orthology, IEA based on KL (Hsa)
- let-2 (Collagen alpha-2(IV) chain): implicated via orthology, IEA based on COL4A2 (Hsa)
- let-23 (Receptor tyrosine-protein kinase let-23;receptor protein-tyrosine kinase): marker via orthology, IEA based on Erbb4 (Rno)
- lev-9 (Protein lev-9): implicated via orthology, IEA based on APOH (Hsa)
- mec-10 (Degenerin mec-10): implicated via orthology, IEA based on SCNN1A (Hsa)
- mec-4 (Degenerin mec-4): implicated via orthology, IEA based on SCNN1A (Hsa)
- mec-6 (Mechanosensory abnormality protein 6): implicated via orthology, IEA based on PON2 (Hsa)
- mif-1 (L-dopachrome isomerase): marker via orthology, IEA based on MIF (Hsa), Mif (Rno)
- mthf-1 (putative methylenetetrahydrofolate reductase (NADPH)): implicated via orthology, IEA based on MTHFR (Hsa)
- myo-1 (Myosin-1): implicated via orthology, IEA based on MYH15 (Hsa)
- myo-2 (Myosin-2): implicated via orthology, IEA based on MYH15 (Hsa)
- myo-5 (MYOsin heavy chain structural genes): implicated via orthology, IEA based on MYH15 (Hsa)
- nduc-2 (NADH dehydrogenase): implicated via orthology, IEA based on Ndufc2 (Rno); IEA based on NDUFC2 (Hsa)
- npr-11 (Putative neuropeptide Y receptor 11): implicated via orthology, IEA based on Npy1r (Rno)
- npr-12 (G-protein coupled receptors family 1 profile domain-containing protein): implicated via orthology, IEA based on Npy1r (Rno)
- paf-1 (1-alkyl-2-acetylglycerophosphocholine esterase): marker via orthology, IEA based on PLA2G7 (Hsa)
- paf-2 (Platelet-activating factor acetylhydrolase homolog 2): marker via orthology, IEA based on PLA2G7 (Hsa)
- pak-1 (Serine/threonine-protein kinase pak-1): marker via orthology, IEA based on PAK1 (Hsa)
- pat-2 (Integrin alpha pat-2): implicated via orthology, IEA based on Itga2b (Rno)
- pat-3 (Integrin beta pat-3): implicated via orthology, IEA based on ITGB3 (Hsa), Itgb3 (Rno)
- pde-4 (Phosphodiesterase;putative 3',5'-cyclic-AMP phosphodiesterase pde-4): marker via orthology, IEA based on Pde4d (Rno) | implicated via orthology, IEA based on PDE4D (Hsa)
- poml-1 (PON (paraoxonase) and MEC-6 Like): implicated via orthology, IEA based on PON2 (Hsa)
- poml-2 (Arylesterase): implicated via orthology, IEA based on PON2 (Hsa)
- poml-3 (SMP-30/Gluconolactonase/LRE-like region domain-containing protein): implicated via orthology, IEA based on PON2 (Hsa)
- poml-4 (Arylesterase): implicated via orthology, IEA based on PON2 (Hsa)
- src-1 (Tyrosine protein-kinase src-1): implicated via orthology, IEA based on Src (Rno)
- src-2 (Tyrosine protein-kinase src-2): implicated via orthology, IEA based on Src (Rno)
- srp-2 (Serpin domain-containing protein): marker via orthology, IEA based on SERPINE1 (Hsa) | implicated via orthology, IEA based on AGT (Hsa)
- srp-6 (Serpin domain-containing protein): implicated via orthology, IEA based on AGT (Hsa)
- srp-7 (Serpin domain-containing protein): implicated via orthology, IEA based on AGT (Hsa)
- srp-8 (Serpin domain-containing protein): implicated via orthology, IEA based on AGT (Hsa) | marker via orthology, IEA based on SERPINE1 (Hsa)
- T09B4.8 (Alanine--glyoxylate aminotransferase 2, mitochondrial): implicated via orthology, IEA based on AGXT2 (Hsa)
- T15B7.1 (Fibrinogen C-terminal domain-containing protein): implicated via orthology, IEA based on FGB (Hsa)
- tni-1 (Troponin I 1): marker via orthology, IEA based on TNNI3 (Hsa)
- tni-3 (Troponin I 3): marker via orthology, IEA based on TNNI3 (Hsa)
- tni-4 (Troponin I 4): marker via orthology, IEA based on TNNI3 (Hsa)
- tpa-1 (Protein kinase C-like 1): implicated via orthology, IEA based on Prkcd (Rno)
- tsp-7 (Tetraspanin): marker via orthology, IEA based on CD63 (Hsa)
- unc-27 (Troponin I 2): marker via orthology, IEA based on TNNI3 (Hsa)
- unc-54 (Myosin-4): implicated via orthology, IEA based on MYH15 (Hsa)
- unc-8 (Degenerin unc-8): implicated via orthology, IEA based on SCNN1A (Hsa)
- ver-1 (Protein ver-1): implicated via orthology, IEA based on Kdr (Rno) | marker via orthology, IEA based on Pdgfra (Rno)
- ver-3 (Tyrosine-protein kinase receptor ver-3): implicated via orthology, IEA based on Kdr (Rno)
- ver-4 (Tyrosine-protein kinase receptor ver-4): implicated via orthology, IEA based on Kdr (Rno)
- W01C8.5 (DM13 domain-containing protein): marker via orthology, IEA based on THBD (Hsa)
- Y92H12A.2 (E3 ubiquitin-protein ligase;HECT-type E3 ubiquitin transferase): marker via orthology, IEA based on Nedd4l (Rno)
- zmp-2 (Matrix metalloproteinase-B): marker via orthology, IEA based on Mmp9 (Rno)
- zmp-3 (Matrix metalloproteinase-C): marker via orthology, IEA based on Mmp9 (Rno)
- zmp-5 (Peptidase metallopeptidase domain-containing protein): marker via orthology, IEA based on MMP2 (Hsa), Mmp2 (Rno), Mmp3 (Rno) | implicated via orthology, IEA based on MMP1 (Hsa)
- zmp-6 (Peptidase metallopeptidase domain-containing protein): marker via orthology, IEA based on Mmp3 (Rno)

Further genes annotated to more specific terms (201):
cyp-25A4, gsk-3, alh-2, nhr-114, mca-3, cyp-34A5, gcp-2.2, wrt-6, pcp-5, ifa-3, cyp-33D3, gpd-2, pkc-2, drag-1, kcnl-4, snf-11, Y37A1A.3, cyp-25A2, cyp-13A1, hsp-110, cyp-13B2, wah-1, cyp-13A2, parg-2, cyp-33C11,
gln-3, sknr-1, F53H4.6, cyp-34A7, dlc-1, cyp-34A8, upp-1, F32H5.1, cyp-33C4, sos-1, cyp-33C1, nmr-1, tomm-40, cyp-13A3, unc-11, cyp-33C8, cyp-33A1, glt-6, bec-1, ncam-1, sir-2.1, dct-1, cyp-33E2, cyp-33C7, glt-1,
cyp-33D1, cpr-8, kcnl-3, djr-1.1, cyp-23A1, hmg-1.2, adk-1, gsnl-1, F38B2.4, let-756, cpr-6, unc-62, dach-1, egrh-2, cyp-13A10, pcp-1, wrt-4, pdfr-1, cyp-35B3, F59F5.3, nhx-1, cyp-33C5, gpd-3, ceh-20, cat-4,
sod-1, gpd-1, wrt-8, cyp-35C1, lin-12, let-92, let-363, aco-1, rnt-1, mca-2, ceh-60, cyp-34A2, mpk-1, eif-2alpha, cpr-9, vab-1, gcp-2.1, cyp-34A10, cyp-36A1, C50F2.5, cyp-35D1, myrf-1, nmr-2, F53H8.3, alh-1,
cyp-33C6, cyp-14A2, skn-1, kcnl-1, cpr-3, cyp-13A5, sod-5, gln-5, csb-1, fox-1, cyp-13A11, cpr-5, ador-1, ptl-1, myrf-2, cyp-33C12, asd-1, cyp-35A1, qui-1, Y73B6BL.14, cyp-35A2, gspd-1, ced-9, cpr-4, cbs-2,
cyp-13A8, wrt-1, egrh-1, R09B5.11, cyp-35B1, cyp-13A4, apl-1, ifa-1, cyp-34A9, glt-7, unc-36, cyp-35B2, tyms-1, cyp-35A4, epn-1, cyp-35A3, djr-1.2, arr-1, nkcc-1, gln-2, C35A11.4, cyp-14A4, cyp-33C3, parp-1, cyp-34A1,
hif-1, wrt-7, glt-3, cyp-33E1, ula-1, pbo-4, unc-43, cyp-33C2, C34C12.8, ser-1, cyp-25A1, cyp-33B1, cyp-14A1, ceh-40, egrh-3, nhr-208, nsy-1, cbs-1, dcr-1, cyp-14A5, gln-6, rpl-28, gln-1, tol-1, gpd-4,
metr-1, cat-2, unc-73, daf-9, crtc-1, ndua-13, cyp-13A7, apb-1, cyp-13B1, cpr-2, cyp-35A5, cyp-13A6, mca-1, phac-1, cyp-34A6, parg-1, W07B8.4, cyp-13A12, cpr-1, cyp-25A3, msi-1, twk-46, fdgt-1, glt-5, K07C5.3,
cyp-33C9
